# DMRTC2 (DMRT like family C2)

Organism: Homo sapiens
Source: ChEA3 tissue library, lymphatic
Content: genes co-expressed with the factor in samples of this tissue

Co-expressed genes (300):
JMJD7-PLA2G4B NTN5 U82671.8 STX16 RP11-638I8.1 STX16-NPEPL1 RP11-311P8.2 SFI1 PCNX2 BICDL1 SPMIP8 PASK TRAF1 RP11-152F13.13 MTX3 PNMA3 BTN3A1 BP-2171C21.6 TRIM66 OGT TEKTIP1 PIANP ZNF783 CCR4 RP4-816N1.8
OR5K2 MTERF4 IRAK4 CYTH1 GIPR PBX4 EEIG1 PPP1R3E DUSP16 HPCAL4 DRD3 ZBTB25 SAFB2 IL7R CREBZF GRM2 PHKG1P2 TRAV17 CXorf38 MIA PHF12 NFATC2IP CNOT6L FBXW12 POFUT2
TRAV12-1 CELA2B RADX ITK MRNIP KHNYN WDR91 GPR155 PPP2R5C RNF19A POU6F1 SLC5A11 OR10AH1P EML4 AHSA2P HPS4 TIGIT ANKK1 GCNA RASA4CP KDM2A CT476828.21 CT476828.5 NKTR NLRP1
CACNA1I UBQLNL TNFSF8 FYN CENATAC MSL3 FLYWCH1 VMAC CTD-3092A11.3 TRAV3 MRI1 ERCC5 HSPE1P18 OFD1 TTC14 HSD3BP1 NFKB2 SLC26A11 VAMP2 RASAL3 PDE3B FCHSD1 MLLT6 BPIFA4P ENO2
TATDN2 RP11-432M8.5 RP11-404K5.2 RP13-93L13.1 FBXO44 ARHGEF1 RP11-326C3.16 CCDC88C LETMD1 CCNI2 DUX4L19 ACSL6 NSUN5P1 CELF1 RP11-757O6.6 CHKB-CPT1B PHF10 SLFN14 PIK3R1 GOLGA6L2 GOLGA8A AC254995.1 SH2B1 PRPF38B SIRT7
CCL3L3 RP4-740C4.5 DNHD1 PIK3IP1 FAM231A RP11-397J20.1 PACS1 RHD ZNF831 CD6 ASXL1 PROP1 AKAP17A CBX7 SARAF CTD-2010I16.1 ANO9 TYSND1 ITPRIPL1 CLEC2D RORA CYLD NLRC5 ZNF580 GOLGA8B
LLNLR-271C9.1 CTD-2012J19.1 UBAP1L RSRP1 RNF44 RP11-352E6.2 TAS2R5 ZC3H12D ZNF548 RP11-261C10.7 GDPD3 CRYBG1 FNBP4 STIMATE-MUSTN1 SPOCK2 AQP6 CASP8 RPS2P5 CD5 NPHP3 CCL7 TNK2 CTD-2235C13.1 HNRNPA3P16 PBXIP1
PCYOX1L DUX4L33 IL2 SRSF5 BTN3A3 CT476828.20 LPAR2 SYNGAP1 WNT7A CCDC57 EVL GGA3 TRAV20 EPM2AIP1 TRAV24 ABCA7 EVI2A WFDC3 ETS1 MTCO2P30 ADAT2 PFKFB3 TXLNG ZBTB40 ANKRD49
SLC35G4 WIPF1 TRADD LENG8 ZNF655 CXCL8 CARD8 GPRASP1 PLA2G4B WASH5P MECP2 CDKN1B DCAF8 ENTPD4 ZFYVE28 ZNF274 NISCH TRBV25-1 AC103564.6 RP11-798K23.3 RP11-274B21.4 KRTAP10-12 XPC TUBGCP6 SLC23A3
ZMAT1 RRN3P1 TSPYL2 FMNL1 TCAF2 SEMA4D PLXNA3 CTC-523E23.10 AC024937.4 CD28 GOLGA2P5 SOCS1 C21orf140 AP3M2 OLFM5P DDB2 FRS3 NSMCE3 RBM25 ZNF707 ZNF276 CTB-23I7.1 TAF4 CDR2 SLC4A7
LGALS14 CNTD1 TRAV38-1 HELB DRD5P2 PARP12 MPHOSPH8 TTC12 CSNK1D SOD1P3 CBFA2T2 SPATA32 ZCCHC12 RP11-378J18.10 CCDC66 TNRC18P2 POLR3E CMTM8 RP13-346H10.2 SETDB2 SLC35E2B GS1-388B5.3 RABL2B PRSS53 RUNX3
CD7 LL0XNC01-16G2.1 PPIE CTAGE7P AC016577.1 TSLIG3C SIRAL2 RP11-397P13.7 CTD-2021A8.2 LOC440461 EZH1 AC097463.1 KCNAB3 SLC9A8 IFNL2 AC104532.2 RP11-536C10.11 RP11-9M16.3 TMEM116 GPRIN3 SRSF11 PROX2 ARF6 PRKACG LINS1
